# thyroid-stimulating hormone signaling pathway

Organism: Gallus gallus
Source: Gene Ontology annotations
Aspect: biological process
Evidence codes: IEA electronic annotation

A G protein-coupled receptor signaling pathway initiated by thyroid-stimulating hormone (thyrotropin) binding to its receptor on the surface of a target cell, and ending with the regulation of a downstream cellular process, e.g. transcription.

Genes annotated directly (1):
- TSHR (thyroid stimulating hormone receptor): involved in, IEA

Identifier: GO:0038194
Synonyms: thyrotropin signaling pathway; TSH signaling pathway
Parent terms: is a G protein-coupled receptor signaling pathway
